# phosphatidylinositol-4,5-bisphosphate 5-phosphatase activity (GO:0004439)

Organism: Homo sapiens
Source: miEAA, GO Annotations indirect mature

microRNAs (104):
- hsa-miR-1284
- hsa-miR-186-5p
- hsa-miR-8062
- hsa-miR-485-5p
- hsa-miR-8079
- hsa-miR-3688-5p
- hsa-miR-10a-5p
- hsa-miR-484
- hsa-miR-20a-5p
- hsa-miR-3689b-3p
- hsa-miR-30b-3p
- hsa-miR-374a-5p
- hsa-miR-20b-5p
- hsa-miR-19a-3p
- hsa-miR-521
- hsa-miR-106b-5p
- hsa-miR-7974
- hsa-miR-4524a-5p
- hsa-miR-195-5p
- hsa-miR-7-1-3p
- hsa-miR-6799-5p
- hsa-miR-26b-5p
- hsa-miR-6780a-5p
- hsa-miR-6779-5p
- hsa-miR-17-5p
- hsa-miR-127-5p
- hsa-miR-6513-5p
- hsa-miR-92b-3p
- hsa-miR-346
- hsa-miR-4753-5p
- hsa-miR-92a-3p
- hsa-miR-6733-5p
- hsa-miR-921
- hsa-miR-320a-3p
- hsa-miR-6768-3p
- hsa-miR-6811-3p
- hsa-miR-375-3p
- hsa-miR-15b-5p
- hsa-miR-5688
- hsa-miR-149-3p
- hsa-miR-6514-3p
- hsa-miR-3689a-3p
- hsa-miR-1-3p
- hsa-miR-1301-3p
- hsa-miR-4728-5p
- hsa-miR-6739-5p
- hsa-miR-3913-5p
- hsa-miR-4668-5p
- hsa-miR-15a-5p
- hsa-miR-5692c
- hsa-miR-3122
- hsa-miR-378a-3p
- hsa-miR-3153
- hsa-miR-383-3p
- hsa-miR-7106-5p
- hsa-miR-744-5p
- hsa-miR-891a-3p
- hsa-miR-6788-5p
- hsa-miR-5692b
- hsa-miR-187-3p
- hsa-miR-30c-2-3p
- hsa-miR-6838-5p
- hsa-miR-93-5p
- hsa-miR-6785-5p
- hsa-miR-1537-3p
- hsa-miR-495-3p
- hsa-miR-95-5p
- hsa-miR-6884-5p
- hsa-miR-1273h-5p
- hsa-miR-2467-3p
- hsa-miR-424-5p
- hsa-miR-6883-5p
- hsa-miR-519d-3p
- hsa-miR-6807-5p
- hsa-miR-214-5p
- hsa-miR-369-3p
- hsa-miR-887-5p
- hsa-miR-503-5p
- hsa-miR-4462
- hsa-miR-1251-3p
- hsa-miR-410-3p
- hsa-miR-3606-5p
- hsa-miR-16-5p
- hsa-miR-505-5p
- hsa-miR-450b-5p
- hsa-miR-32-5p
- hsa-miR-3689c
- hsa-miR-450a-1-3p
- hsa-miR-324-3p
- hsa-miR-374b-5p
- hsa-miR-425-5p
- hsa-miR-497-5p
- hsa-miR-19b-3p
- hsa-miR-3127-5p
- hsa-miR-646
- hsa-miR-1245a
- hsa-miR-7977
- hsa-miR-382-5p
- hsa-miR-6722-5p
- hsa-miR-7-2-3p
- hsa-miR-103a-3p
- hsa-miR-4524b-5p
- hsa-miR-4796-5p
- hsa-miR-30c-1-3p
